Organism: Homo sapiens
Source: Harmonizome dataset GDSC Cell Line Gene Expression Profiles
Set type: cell line
Association: gene-cell line associations by differential expression of gene across cell lines
Measurement: gene expression by microarray

High expression (155):
NFYB, KLRC4, HOXC8, ADGRL3, ENAH, AADAC, FOXN3, VEGFC, STYK1, ALDH8A1, LIPT1, KRR1, LRRTM4, HGF, KLRK1, SLC4A7, HOXB5, KLRC3, ZNF217, SKAP2, SEMA3E, SKIL, TSPYL2, TAF2, DLC1,
MNT, KTN1, BRINP3, CHD9, EGR4, MTRF1L, TGFBR2, UBQLN2, ADGRG6, NR5A2, ARIH1, HOXB6, SPOCK3, PEX5, ADAMTS6, KIAA0485, HBP1, BNC2, M6PR, CLPX, SEMA3C, RBM25, HOXA2, SETX, ELK1,
RASL10A, CHST7, SPRY1, LRRC23, RNF139, OSBPL8, C1RL, NR2F1, PREPL, KRABD4, ISYNA1, HOXB2, SERTAD3, EBAG9, HOXB8, SEMA3A, NUDT2, CETN3, PDGFC, PHIP, CASD1, MLF2, SEMA3D, GOT1, VPS41,
HIP1, BHLHE40, DHX29, MED7, OGA, TSPYL1, DELE1, WASHC5, TMEM185B, MOAP1, HOXC10, ZNF467, RBM28, OAZ2, ULK2, HEXIM1, STAT3, CCDC91, SP2, ATG14, ZNF426, JMJD1C, CCNL1, GLI1, DSCC1,
KCND1, CCNG2, RNF111, AGBL2, CRBN, MXD4, NIF3L1, BBS4, DOCK1, TRIP4, LAG3, TRAPPC2, ATN1, NR4A2, PCDH7, FOXJ2, UBTF, ZFP37, DPYD, ZFP69B, DDIT3, JUNB, IRAK1BP1, PNRC1, RECQL,
VPS8, TLE2, HSD17B3, HSPA9, GSPT2, ADGRL2, PRPSAP2, TRIM32, AKAP3, TYW2, CLSTN3, TAF7, EGR2, SMARCA1, DHX40, GABARAPL1, BMP5, ZMYND8, PYGM, IQCH, CTSV, PCLO, ZNF32, PTMS, HOXC6,
COPS7A, WWTR1, SCNN1D, CTSO, SGK1

Low expression (307):
DENND3 TLR4 CD1E RRBP1 PCDHA6 TFAP2B C3AR1 TGFBR1 HHLA1 CD1A ZFP30 ALS2CL PDZD7 CMAHP MEX3C MELTF FSTL4 DKFZP434C153 SPRR3 ALDH3B1 KIAA0509 SLC17A2 FBLN1 TCP10L3 NPY2R
TRIM29 CRHBP PDE10A SLC22A7 TRIM17 GGCX AMELX TM4SF20 KIR3DL3 DGKG EPS15P1 KCNJ13 SIRPB1 IGFALS TUB ADPRH DRP2 CDH7 HSD11B1 LILRB1 ABTB2 PTPRN DCC SMAD4 WT1-AS
CNR2 PZP EPN3 NPC1L1 FES CHIA SFTPD COX6A2 FOXN1 ALOX15B IFNG CASP5 GIMAP4 GPR27 TCN2 RRH LPAR3 ABCA12 SLC17A3 TMEM35A ADARB2 OR3A2 EIF3FP2 TIMM13 CEACAM4
DCTN5 LST1 TNNT2 P2RY10 DUOX2 VENTX KL APOL5 AHSG TNIP3 PRKY FLJ11292 SMARCA2 OR12D3 COL15A1 SLC11A1 ATG4A QPRT SPAG11B CLXN IFNA5 NOS1AP CDX4 CHML HSD3B1
SLC1A5 CACNG5 LGALS14 SGF29 CTRL ABCA4 SLC2A2 CYSLTR1 DCHS2 ACSBG2 GBP2 ALDOA BBC3 CCN4 ZNF471 CRMP1 IGSF1 VENTXP1 REN PTPN22 RUNX2 SLC22A13 LHX5 ZNF706 NRAP
FCGR2B IL7R CTNNA3 TENM2 RANGRF PAEP NAAA SEMA7A INSRR MOB3B NOMO2 BFSP2 ST8SIA4 FABP1 FMO1 IL25 ADAMTS2 TACR1 MBL2 ARF1 DUSP7 CKMT2 CCR1 PHF24 DNMT3L
DEFA4 SCN2A EFNA2 GCNT4 RNF39 SRY ADGRL4 PVRIG CHL1 LPAR6 GJC2 SEMA3G NEUROG1 PCSK5 ENTPD2 CD7 TOM1L2 IGKC S100A9 CEACAM5 PIWIL2 PAGE1 PRSS3 GNA14 GMPR
MRPS34 ID4 TNFSF8 PSG3 CYRIA HLF ICOS TNFSF18 DUSP4 FGF8 NHERF2 PTGER1 SNX5 IL3 MMP7 PRG4 LILRB4 BEX4 RBMXL2 CETN1 USP39 RMDN3 NAT1 CSH1 AZGP1
TM4SF4 SHMT2 CYP11A1 OVGP1 WT1 GPR50 TRA OR5I1 LILRA6 SUCLG1 TCHH STMN2 FGF17 H3C3 AOX1 FUT9 ZNF329 GRM8 LOC400655 BST2 KIR2DL1 COL4A1 VAV2 STOML1 IFNA10
KRT84 LAMC2 SRCAP KCNK12 ALOX15 ZNF682 GABRA1 C8A XRCC1 PMM2 CUBN EMILIN2 MAOB RASGRP3 MMP28 ATOH1 CCKBR AFF3 ZSCAN18 TGM3 SULT1A1 ALOXE3 ATXN3L LYZL6 CXCR5
DRD1 CSF3 CHD2 CDH5 LTBR SLC44A4 KCNMB1 PPM1E FRK ACSM3 CRYGC HPGD LTB4R2 CDH4 IFNA13 KRT14 TNFSF11 PTPRJ CACNA1S PGLYRP4 GALNT12 TNP1 RPUSD2 SERF2 ARF1P1
MMP26 TEKT2 ATP2A1 STX11 HLA-DMB ADAM20 CYP7B1 TP53 BPNT1 ZNF257 CCIN VPREB1 NTHL1 SLC12A3 KIR2DL3 PRL TRAC UBQLN3 MC3R IGLC2 DSCR4 H3C12 ZNF133 CYP21A2 ZBED2
ZNF550 STAP2 UPF1 NR5A1 HTR3B FAM107A TREX2

Gene set: KP-4
A immortal human cell line cell that has the characteristics: Pancreatic ductal cell carcinoma. Mother cell line of KP4-1, -2, and -3. (Cell Line Ontology, CLO_0050109)
